UTP metabolic process
Rattus norvegicus, Gene Ontology annotations

The chemical reactions and pathways involving UTP, uridine (5'-)triphosphate.

Identifier: GO:0046051
Synonyms: UTP metabolism
Parent terms: is a nucleoside triphosphate metabolic process; is a pyrimidine ribonucleoside triphosphate metabolic process; is a pyrimidine ribonucleotide metabolic process
Child terms with annotated genes: UTP biosynthetic process (9); UTP catabolic process (1)
Aspect: biological process
Evidence codes: ISO sequence orthology

Genes annotated directly (1):
- Ak3 (adenylate kinase 3): involved in, ISO

Further genes annotated to more specific terms (10):
- Cad (carbamoyl-phosphate synthetase 2, aspartate transcarbamylase, and dihydroorotase)
- ENSRNOG00000062879
- Entpd7 (ectonucleoside triphosphate diphosphohydrolase 7)
- Nme1 (NME/NM23 nucleoside diphosphate kinase 1)
- Nme2 (NME/NM23 nucleoside diphosphate kinase 2)
- Nme3 (NME/NM23 nucleoside diphosphate kinase 3)
- Nme4 (NME/NM23 nucleoside diphosphate kinase 4)
- Nme5 (NME/NM23 family member 5)
- Nme6 (NME/NM23 nucleoside diphosphate kinase 6)
- Nme7 (NME/NM23 family member 7)
